Organism: Homo sapiens
Source: ChEA3 tissue library, adipose
Content: genes co-expressed with the factor in samples of this tissue

Co-expressed genes (300):
SENP7 ITSN2 RABGAP1L NKTR RBM25 TACC1 KDM3A CFLAR DGKH AFF1 MRTFB MYO5C ZNF280D RAB11FIP1P1 ZNF44 NHSL2 PELI2 CCDC186 SFMBT2 OGA ZNF385D U2SURP MDM4 NR2C2 NCOA1
ZNF33A ZCCHC8 PCM1 PREX2 FRY EEIG2 SOX5 LYST CEP112 ARID4A WDFY2 KDM7A PER3 SRRM1 SHROOM4 HLF PCF11 ZNF431 NSD3 RBBP6 SECISBP2 ABLIM1 RESF1 DOCK9 MYSM1
CASP10 NCBP3 TRIM52 GOLGB1 KMT5B MTSS1 DDX17 ABCC9 ST8SIA4 DICER1 LRRC8C COL25A1 ITSN1 CBL MPHOSPH8 SLK BRWD3 INO80D EPB41L2 RYR3 CEP95 C2CD2 PIAS1 PPP1R12B ARHGAP21
ZNF704 KLF3 DMTF1 FIGN TPR POGZ BMPR2 N4BP2L2 RCSD1 ALPK1 BOD1L1 CNTRL SREK1 LRCH1 NPIPB4 WNK1 DGKE PNISR FAM184A TENM1 TRMT10B TAB3 ZNF655 DENND11 RNPC3
ODF2L UBN2 BAZ2B ELF2 HYCC2 KLHL6 PER2 FGL2 TCF4 ZSCAN30 KMT2E CAPS2 ELK4 CEP126 XRN1 JMJD1C ADGRE2 CD93 MLLT10 STARD9 MOB3B ZNF366 MCTP1 ZFC3H1 KLHL3
ZFP14 SEPTIN7P2 SMARCA2 RCOR3 USP48 ARHGAP26 SLC24A4 DOCK4 SASH1 PTPRB MTMR3 ZNF662 BRAF SH3D19 DOCK8 PRP4K SPEF2 RSRC2 NOL8 SPATA6 THSD7A ARHGEF6 TSHZ2 UTRN NIPBL
SP1 EPB41L4A UBR2 GVINP1 PRKCH SIDT1 CWF19L2 TJP1 FAM13A IL16 NR5A2 FLT1 MARF1 RAPGEF5 DNM3 ALG13 SFPQ ARHGAP15 FRMD4B CLASP2 ZC3H11A ANKRD12 KMT2A ZDHHC21 KLF8
SYNJ1 CD2AP PAAF1 DSC2 KDM3B NRIP1 LAT2 GOLGA4 ZMYM6 RNF38 KANSL1L MGAT4A BICRAL LRRC37A16P FRMD3 GPRASP1 AGO3 PECAM1 ZNF789 ANKRD36B RNF180 ITGA9 MLKL ADRB2 CELF2
RBM28 RNF115 ZNF326 NFAT5 NUP214 EBF1 DDX18 WWP1 YTHDC1 OGT AFDN CEP135 PTAFR EFCAB14 DIAPH2 ZNF471 PRDM2 PARP8 DUSP16 ZNF736 ARNT BCL2 ELMO1 ERG RUBCN
RBM26 PKP4 BCLAF1 ABI2 SEC24B CYRIA MTUS1 ZNF318 VNN3P TCERG1 TRIM33 SEMA6A ZNF207 EFHC1 SCAPER TMCC3 UACA ZMAT1 RBM5 NCOA2 LRRK2 KRIT1 APBB2 ZNF844 KAT6A
CCNT2 HIPK3 CREBRF SCAND2P WAC EPC1 SEC14L1 NFATC2 ZNF292 REV1 GABPB2 POU2F1 GCA SON PLEKHH2 SGK3 FOXJ3 PHACTR4 NSRP1 USF3 GRK3 TESPA1 NTRK2 MFSD6 CNTNAP3
YTHDC2 EEF2K AGO4 DDX46 IRAG2 CYB5R4 ESYT2 TPM3P9 ZNF7 GARNL3 CNOT6L REL SSBP2 SIN3A ZNF766 TMTC1 WIPF2 ENPEP SLFN12L NFIB NASP SPTLC2 PHF3 B4GALNT2 SPARCL1

Transcription factor: CREB5 (cAMP responsive element binding protein 5)
